Disease: clear cell renal cell carcinoma (part 2 of 2)
Species: Homo sapiens
Database: Rat Genome Database disease ontology annotations
Description: A renal cell carcinoma that has material basis in cells that appear very pale or clear when examined under microscope.
Identifier: DOID:4467
Synonyms: ccRCC; clear cell carcinoma of kidney; clear cell kidney carcinoma; clear cell RCC; conventional (Clear cell) renal cell carcinoma; conventional renal cell carcinoma
Parent terms: is a renal cell carcinoma
Evidence codes: EXP inferred from experiment; HEP high-throughput expression pattern; IAGP association of genotype and phenotype; IDA direct assay; IEP expression pattern; IMP mutant phenotype

Genes annotated directly, continued:
- NDRG1: IAGP from ClinVar; IAGP from ClinVar PMID:25741868
- PPP2R3A: IAGP from ClinVar PMID:25741868
- FREM2: IAGP from ClinVar PMID:25741868
- VEGFA: EXP from CTD PMID:25239121
- RBCK1: IAGP from ClinVar PMID:17576681
- EPHA2: IAGP from ClinVar PMID:28492532
- KMT2B: IAGP from ClinVar PMID:25741868
- MESP1: IAGP from ClinVar PMID:25741868
- SPARC: IAGP from ClinVar PMID:25741868
- SDHAF2: IAGP from ClinVar PMID:16199547
- EGFR: IAGP from ClinVar PMID:28492532
- EHHADH: IAGP from ClinVar PMID:25741868
- TNNC1: IAGP from ClinVar PMID:17576681
- PTEN: IAGP from ClinVar PMID:10866302; IAGP from ClinVar PMID:16199547; IAGP from ClinVar PMID:17576681
- KANK1 (KN motif and ankyrin repeat domains 1): IAGP from ClinVar; IAGP from ClinVar PMID:25741868
- FRAS1: IAGP from ClinVar; IAGP from ClinVar PMID:25741868
- COL1A1: IAGP from ClinVar PMID:11317364; IAGP from ClinVar PMID:16879195; IAGP from ClinVar PMID:28492532
- RPGRIP1L: IAGP from ClinVar PMID:17576681; IAGP from ClinVar PMID:18414213
- CRYBA4: IAGP from ClinVar PMID:28492532
- MMP19: IAGP from ClinVar PMID:25741868
- BRWD3: IAGP from ClinVar PMID:25741868
- ITGA2B: IAGP from ClinVar PMID:25741868
- IKBKB: IAGP from ClinVar PMID:25741868
- IFT81: IAGP from ClinVar PMID:28492532
- CHD4: HEP PMID:28486105
- ALDH18A1: IAGP from ClinVar PMID:25741868
- MTHFR: severity, IAGP PMID:20039875 | susceptibility, IAGP PMID:21489764
- ACAD9: IAGP from ClinVar PMID:25741868
- SRSF5: IEP PMID:21082031
- HPS1: IAGP from ClinVar PMID:25741868
- ABCA4: IAGP from ClinVar PMID:10090887
- CNTN5 (contactin 5): IAGP from ClinVar PMID:25741868
- PHYH: IAGP from ClinVar PMID:25741868
- NF2: IAGP from ClinVar; IAGP from ClinVar PMID:16199547
- TRIOBP: IAGP from ClinVar; IAGP from ClinVar PMID:25741868
- BIRC5: exacerbates, HEP PMID:31964418
- C6: IAGP from ClinVar PMID:16199547
- ADGRV1: IAGP from ClinVar PMID:24033266
- DSCAML1: IAGP from ClinVar PMID:25741868
- MMAA: IAGP from ClinVar PMID:25741868
- KDSR: IAGP from ClinVar PMID:25741868

Genes annotated directly: IAGP from ClinVar (2195):
LNPK LRRIQ1 HLA-DQB1 AGTPBP1 RALGAPA1 DENND4A PLEKHG4 FAAH2 TXNDC16 PSMD11 MUC1 TRHDE UIMC1 ZKSCAN5 SLC7A11 R3HDM4 ALDH1A1 TTC29 WDR6 ABCG4 CDKL3 TMX4 GDAP1L1 EIF3B PDXDC1
MICAL1 RABGAP1 CYP4A11 IPO9 PPP3CC POLK RBFA GLS MARK3 SLC9A2 IL27RA LHX1 RPH3AL LENG8 FRMD4B THRA GLB1L2 LSG1 ARHGAP45 CLTCL1 TAGLN ATG4B SCNN1D NCOA1 IQCC
SPAG17 TRIM64B STEAP1B PDZD2 NOSTRIN METTL13 ANKRD44 SSBP4 APH1B HIP1R DNAAF8 PPP6R3 ABL2 PHF8 SELENBP1 VPS35L SLC3A1 RETREG1 RHOBTB1 DISP3 BTN3A3 TRAPPC12 CNMD TRAPPC13 USP39
KLRF1 ICA1L ITCH ATG2B DCP2 TTC27 LRP1B ING4 NOL11 NUP88 LOXL2 CD4 SFXN5 LARGE2 ATP8B3 LGALS9C UBTD2 CCDC134 SHPRH GBP3 SEC31B UNC45A MORN1 KLF11 FTSJ3
MYCT1 FCRL6 AAGAB RTCB PBRM1 NPEPPS COPG1 GAS2 CD2AP BRD8 PIK3CB MAOA SNX13 COL28A1 SIL1 CTH CD34 SCEL SPATA6L NNT SARS2 XPO7 IRS1 AMPD3 PSMA2
ATP10A GUCY1A2 SP140 ARHGEF40 PDPR TMEM26 SNX1 WDR72 LPGAT1 ACSM2B LRRK2 ATL2 MGRN1 RWDD2B FBXL20 ZNF521 NCKAP1L C1RL CNN3 PXMP2 CIITA CDH5 ANKLE1 KLHL22 OSBPL3
BLOC1S2 MCTP1 MICAL2 C2orf72 TOMM20 MRO ZIK1 ANXA13 USP6NL PTGER3 CYP1A1 TGDS MUC4 RRP12 BPTF SH3PXD2B GFM2 SENP6 IGFN1 HIPK1 ZNRF3 CDHR5 SNX24 PLXNA3 HERPUD2
ULK2 TRPV1 WIPI2 GAPDH CNNM1 UBXN6 GDI1 PRR5L SPEF2 LINGO4 TM4SF5 CYP4X1 TIA1 FAM91A1 PARP6 GOLGA1 FBL RXRB WDR37 UHRF2 ENKD1 ASH1L KIAA0319 GPBP1 NHERF2
PGK1 MAP3K3 LILRB1 ATG3 EEF2KMT STARD3 ZNF683 UBE2D1 EGFL7 HDAC1 ERBB2 CFH SMTN QPCTL PRLR TIMELESS POLN ITGA11 STARD9 ADAM9 TPTE SENP5 TMC7 RCAN3 MEIS3
KATNA1 USP13 SLC5A8 CAPZA1 TSR1 PRRG2 PTGIS SLC26A6 ANXA2 OGDHL MAMDC4 MTMR10 CHRNA7 SS18 DTNA ATP2A2 TMEM94 PVR B9D1 SARDH PATJ ZDHHC13 SGK2 CYP2C19 PCNX2
KCP COL21A1 LPCAT2 MUC6 STAP2 RAD9B DYNC1I2 NLRC3 ZFHX3 TMEM181 MYG1 LPIN3 CCDC51 DRAP1 ATG4A NUFIP1 TREML2 BIN2 INTS7 SYF2 L3MBTL4 ACTR5 CCDC77 CCDC186 VCF2
CYB561 GPR107 AUP1 STAG1 CLK3 TTLL9 RDH16 MDGA1 PREX2 PFKFB3 CUX1 PPFIBP1 ZDHHC2 COL7A1 C9orf78 MRPL20 NKRF SMPD4 SAXO1 TMEM143 CRYBG1 TRAP1 MGAM ARHGAP35 CRBN
TXNRD2 PTGDS CDC25B ACCS CACHD1 SERPINA6 PKD1L2 AFMID ENTPD4 BCAS3 DYNC1H1 FIP1L1 TASP1 AUH PCIF1 NPAS2 USP28 PRPF39 TRA2B URB2 TTC8 CCDC74B HRC COL5A3 MLXIP
ADGRG2 HDLBP DDX56 PGM5 RUSF1 PES1 UBA6 CNTLN ARHGAP25 METAP2 GRAMD1C SMIM3 AOAH CHMP2A CMYA5 P2RX4 TMEM134 USP36 STX7 NAA60 GADD45B ZC2HC1C RPN1 LRRC47 COLGALT1
UNC5B SLC47A1 SHISA4 APLF SEC14L4 TMEM50B PPP1R12C PNPT1 FASTKD4 FBXW7 TARBP1 KLC1 SPECC1 CD46 EPSTI1 AGXT2 MAP3K20 SNX27 ZDHHC9 QSOX1 DOCK8 CSNK1A1 FLII TRABD2B CD244
CCDC69 RPUSD4 HOOK3 PIAS2 ATG7 ATP1B4 ETV7 SFI1 KLHL8 ATXN7L3 BCLAF1 OSM PUSL1 SMARCAD1 MFNG CALM2 ADA NCOA6 TMPRSS13 CHTF18 ENTPD2 TRIM36 BRD9 GOLGA8A BIRC2
SWT1 LINC01554 FAM3B CHIC1 MOB2 DNAH14 TMEM192 RBM28 TAB2 SYVN1 IAH1 ATP6V1H PICALM TXK KANK2 RAB11FIP4 CGNL1 CLU APLP1 SF3B6 NHERF4 LDLRAD3 HEATR6 MCCC2 NUP133
PIH1D1 DMC1 MSANTD4 DZANK1 SARM1 KIF20A KIR2DS4 ITIH2 ADAMTS16 ELL VIL1 MYO1D RFX8 CDK14 ZXDC LTB4R MPP3 HLA-B NPAS3 BEND4 BBS9 NSMAF OCIAD2 AQR SF3B2
CPZ ARVCF TELO2 SLC35B4 PARVB ILF3 TSPO JAML TMEM209 EIF4A2 CKAP2 ENO1 COPS6 EFCAB6 TPCN2 HERC3 RHBDF1 TMEM131L CAPG NUP214 LAPTM4B MED14 SINHCAF TESC THOC2
CSF1 CALCR MTCL1 LRP1 ITPR3 SLIRP-OT1 TMEM167B ARHGEF25 HADHB SULT1C2 ZNF76 WDR90 EXOC5 TSC2 NLRX1 MYO1F SLC15A2 STIP1 LBR CDH18 IQCN SMARCA4 ISOC2 PTPRH ROMO1
TFRC ZNF74 RAPGEF6 ESPN CSAD CD28 MTA3 MSH3 GIMAP6 TMEM222 FCF1 NEK3 GEMIN5 TRIM37 GPC5 CLN3 MAP4K3 ABLIM2 GSG1 NID2 PKP4 KLHL7 TXNDC12 SEC14L6 EFCAB13
ZNF343 SLC44A2 PYHIN1 CARS1 MUC13 MRPL45 ZBTB8A SLC17A1 STK36 GSK3B PGAP1 ZBTB48 SLC39A1 PRXL2B NELL2 PTPRM BAZ2B SCGN NMRAL1 PCSK7 POU5F1 RNF213 TUBGCP5 APMAP QRICH2
KLKB1 ITGAE ADCY6 CCDC61 CABCOCO1 SNX29 SRC SELENOW IQGAP3 TEX2 AHNAK ALDH2 SULT4A1 XPNPEP1 SKIL GCN1 LILRB2 COMMD7 NFRKB SPA17 ELK3 POM121 MFGE8 EEF2K FAF1
NSD1 ABI3 EEF1D SNRNP200 KRT12 DCAF6 KDR NINL TRMT11 SLC60A1 CD8B KLHL32 TMEM178A COASY LDAH CDHR2 SNX21 CSNK2A1 DAPK1 PARP4 SULT1C4 ELL3 TICRR CLNS1A PLCD4
MROH6 AKAP8 AFF1 NLGN4X GBGT1 KMT2E GPRIN2 INTS3 ASB13 LRP8 TCTN3 ADCY5 CPSF1 ALDH1L1 LILRA2 SLC16A5 MRPL1 CFAP91 CEP70 ADGRL3 MRPL18 RPL34 ZNF404 ANAPC4 GOLGB1
PTPRU DPP4 COL4A4 AHCYL2 ULK4 PMPCB FGFR4 MRPL39 WBP4 APBB3 TRIP10 TDP2 OGG1 HGS NDUFAF3 MGST1 TRPV2 CNNM3 SENP2 NISCH DRC2 SCIN MN1 YIF1B TTYH2
CRTC3 UBAP1 KYNU TAF5L GRIA4 ESRP2 SIRT5 TANC1 CDK5RAP1 KYAT3 FAM120A SLC22A4 PDIA5 WDR20 DNAJB11 TBC1D1 ARNT2 PRUNE2 ACADVL VMP1 IQGAP2 CHD9 GPR176 MXD4 VNN2
AGAP1 HAUS7 COX10 MEIS1 TXNDC15 BMP2K TASOR2 GDA KRT86 CD101 FGL1 USP42 P4HA1 CLK4 GYS1 BTN2A1 METTL2A DROSHA KIF26A ZNF793 MOGAT1 P3H3 FAM169A KCTD6 PRDM5
FBXO22 HPS5 SQOR SLC4A4 UBASH3B SLC6A13 ADGRE1 PTPN2 ABLIM3 ZSCAN5A DGCR2 CFAP263 ATP5F1B RECQL5 HNRNPM TMEM245 PIP5KL1 GTF3A PLPP3 SKIC3 SLC28A3 EMILIN1 HELLS TCHP CISH
DMXL1 LYPD3 C2CD2L SDF2 PTGR3 RBBP9 ADCY3 SLK IRAG2 PAPOLA TMT1B P3H2 MSH4 VWDE CEBPZ RNF157 MRRF GLIPR2 SKA3 GPAT3 CYFIP1 PDCD4 GZMH PPP2R1B SLC7A2
LILRA4 DDX20 MAPK8IP3 ABCC6 EME2 MBOAT1 REXO5 KLHL27 MMEL1 CEP131 CAST CD9 LY86 SMG5 PLAGL1 PTDSS1 NBR1 TSPOAP1 LY6E MGAT4B IFRD1 NUMB CDC37 ARHGEF19 ACIN1
RAB11FIP3 MKRN1 SPATA20 MROH9 KIF22 USP16 GARIN5A SMC1A ANKRD46 VSTM1 NKIRAS1 CLEC9A ABCC3 MKNK2 ADAM11 FHOD1 S100A4 GON4L VPS52 TADA1 BRD2 CAMKMT NRCAM FRMD1 ANO2
DHX9 PAPLN DDX18 CPA3 PLCL1 GABPB1 DENND4C DNASE1 HDAC9 TAMM41 ZNF662 CLEC17A VPS53 TEAD3 PEBP1 MRPS27 GGT1 PRSS53 TSC22D2 ENOX2 ZCCHC2 AMY2B KIF5B RRP1B ACSS1
GJC3 TLN1 CUL5 ARFGAP3 EIF4A3 MBIP SYTL2 ZNF665 MXRA7 RHOBTB3 KCNK6 MYO9B CRYBB2 PI4KA ZFAND2A TEX9 GLYAT CNOT1 ATF6B COL23A1 CAND2 CLEC4F ATP9B ZMAT5 MLST8
ROBO4 SMIM14 CELF6 DOCK4 TMEM156 CALCOCO2 SLC39A11 PDE3B CCL4 LAMB4 HDGF CCDC13 MARCHF6 HPS3 DISP2 RGP1 BAK1 MAST3 MYDGF RNF14 ZMYM4 HLA-DRB1 MAK16 UBAP2L EPB41L3
SFXN3 COPS7A CKAP2L SLC22A1 AKR1C1 RNASEH2A LTK MAP3K7 MACF1 SLC25A40 SLC25A21 ZBBX GLI1 TMEM63A SIRT2 PRKDC AHCTF1 SAFB2 IQCE TNFRSF1A TMEM184A KRT76 RLIM NMT2 NME7
SMCO2 GUF1 CPNE2 PARP16 PTPN3 SSH3 SLC39A5 NHLRC3 PABIR3 ERLIN1 RUFY3 NIBAN3 DPP9 TBL3 FAM177A1 NUP210 LMF2 ZC3H6 CHRD CLSTN3 MTHFD2L LINC01547 KAT5 SGK1 CAMTA2
CAPN12 PARD3 PPP4R3B NAV3 RAB11FIP5 MRPL21 LTBP2 SMAP2 TRAF5 MTIF2 MRPS35 DIP2C SNRNP48 KMT5C PROS1 CREB3 SMC1B ADCY7 RCHY1 DAGLB ATP6V0B ARHGAP33 D2HGDH NT5DC3 INPP5K
SLC47A2 PDPK1 HIBADH CAPZA2 RAB18 PLIN4 BORA ZNF236 NFX1 PRG2 ANKRD42 GALNT15 EHMT2 NAPG CHP1 TRIM66 GGNBP2 FBXL14 RANBP2 ARL11 GGA3 PIAS1 MUC16 ABTB2 PRPSAP1
CAMK2G ITFG1 POU2F3 CAMSAP2 LLGL2 ABCC1 RAB2B TBCK NELFCD CSTPP1 MAP3K9 ELP2 DLAT FBF1 CCDC146 C19orf47 AVEN WDFY4 LEPR MFSD12 HAUS6 SLC4A5 NOMO1 PRKCA SRPRA
PHC1 ENPEP CPAP COL11A1 GTF2H3 TUBD1 ETF1 REPS1 HECTD4 AGGF1 DCAF11 ZGRF1 UGGT1 SLC5A6 GUK1 RASSF6 SMPDL3A PGF USP34 ATP10B PHF3 POLQ SLAMF8 PILRA B4GALT6
ANAPC1 MICU2 PPP1R21 PLPBP MME AUTS2 RBM23 THEMIS2 LILRB5 STAU2 RGPD4 RBM11 NOXA1 TAPBPL GCNT2 COL15A1 TRIM4 PAXBP1 IRAK2 KIF21A ARHGEF12 LSP1 UBE2Q2 C1S NR2C2
MRPL42 GATC ABCA13 ALOX5 FSD1 COG1 GOLIM4 RMDN3 UBAC2 MAP3K13 NIT2 MMRN2 SUPT7L ANKMY2 ABCC10 KDM5C MAP3K4 GAPDHS MCPH1 STAP1 HIVEP3 TESK2 PTGR2 ATAD5 DNTTIP1
DRC9 PHLDB3 ITGAM A2ML1 GIGYF1 PTMA SOX5 TMBIM6 GLIPR1L2 TUT7 GOLGA7B ART4 DCTN5 ATG9A RSU1 CRIPT TJP1 SMARCC1 SLC25A16 HMGXB3 HLA-DRB5 PLS1 WDR3 DNAI4 TMEM176B
ARMH4 CNOT6 ARID4A CARD19 UACA CRYZL1 GRM8 BBS2 SLC36A3 PROSER1 PCM1 VWA3B TJP3 SORBS1 USP30 DBF4 PAM MADD MBOAT2 VPS13D MATR3 PAIP1 WDFY3 DPAGT1 TBC1D9B
MT1X SRPK1 KCNAB3 GCSH CD209 CD163 SEC23B ARHGAP26 PPFIA1 TCP11L2 CIAO3 DCPH1 CDH4 NOD1 PIK3R2 ADAM18 COL16A1 DUS3L PGAM1 ZBTB11 GSDMD ATXN10 FAM20B NR6A1 USP25
IL6ST SMYD2 TMEM255B C9orf152 SLC22A12 ZNF436-AS1 SPARCL1 ADAM33 VEPH1 ATP8B4 PLGRKT NRDC CLK1 RPS27L TVP23B CHTOP OTUD3 TAF15 QSOX2 CFAP43 IL18BP SH3YL1 FAM227B SLC35F3 PDCD7
PTPN6 DHX35 ANKLE2 GPN1 ALDH9A1 TES NUP107 SCFD1 HDAC8 CFAP74 NOX4 SGSM2 SFMBT1 GRIN2C DHDDS BTBD8 RAB13 TECPR1 NT5C EYA1 YWHAB BEST1 FRMPD2 EPS15 SMG7
NTN3 SLC25A30 BRD1 NUDT1 PDCD6IP KDM3B STAB2 HSPH1 MCCC1 PTPRG C5orf46 RBM19 CYB5R3 RAI14 GADD45G CFI PLA2G4D NOP9 ARFGAP1 TMEM260 ITGB4 KMT2C CTSH AJUBA FRYL
PRTFDC1 OSBPL5 NLRP6 C19orf44 WFIKKN1 TBC1D22B EXOG RICTOR HUS1 PDXK SIRPA SLC6A18 ABCG2 PTK6 RIOK1 MYCBP2 MTHFD1L CRNKL1 SLC5A1 C2orf69 IGF2R GAK ADAMTS2 MYO6 UBXN11
SLC35D4 CASS4 RANBP10 CILP CORO1B MICB IPO7 SEC31A METTL3 ECHDC3 PHLDB1 C1orf210 RABL2B HSP90AA1 RPLP1 SCRN2 ABI2 TMEM63B DOCK1 DCTN4 DDX47 COL3A1 ZSCAN31 FGD6 ZCWPW1
IL1B TMUB2 CLCN6 DENND6A APIP ADAMTS7 PTPN18 ERMP1 CCDC125 SCYL2 ARMC6 ATF7IP CRYGA CERS4 SRFBP1 HSPA12B ETV5 DAO AFF3 EXD3 XPO6 TMEM216 EPS8 PLEKHS1 COBL
PWWP3A DHRS4L2 HSPA9 COPE EIF2AK1 RPS14 RALGAPB C9orf43 NALCN TPCN1 NUP37 TIMM17A HDHD2 LRIG2 CHRNB4 TOMM7 RAD51AP1 RAC2 SLC5A12 TLE2 CAPN11 SYNDIG1 SMPDL3B SRP19 SCRN3
BEND7 CADPS2 RAB24 DYNC1LI1 HEBP2 ITGAL SMARCAL1 KIAA0753 CCND3 EXTL2 SSC4D PI4K2B HNRNPA1 ATG16L2 PHYHD1 PRSS58 PREX1 CNPY1 AP1AR ABHD16A USP32 NCAPH2 KIAA0232 TSPAN2 ITPKC
PMEPA1 PFAS RUFY2 ZFYVE19 BHMT2 CLIP4 GTF3C3 SLC22A6 CXCL14 JRK ITGAX METTL26 FARP1 PLA2G4C MYO1B AHNAK2 SREBF2 PPP1R9A PLA2R1 FCGBP MRPL47 MIA2 COPB1 DCAF17 MYH15
DDX52 SH2D4A ACSS2 GNL2 RBBP5 MRGBP TARS3 CREBRF TRPM3 NDUFA13 GBA1 ZNG1B EHD3 OGA AIFM2 BAG1 NAT9 FGFR2 AGBL1 GSTA5 RIPK2 SLC2A11 ST6GAL2 AKAP9 PTPN21
ZFP64 SULT1A2 PDE4DIP CD44 RNASEH2B SAP30BP MAPKAPK2 ZNF766 AEBP1 ARRDC3 TUBGCP6 NEDD4 TRA2A OLFML2A POM121C CDRT15 BRWD1 PLSCR4 CDK5RAP3 RAB12 LMO4 EHBP1 PSMC6 RHOT1 ANKRD13D
SEMA6D ZMYM1 TSNAXIP1 SDAD1 ATF6 FAM149B1 MAN2C1 MPZL3 LATS2 UAP1L1 SETD1A LRTOMT ZNF185 DNAH2 GSAP DNPH1 PNKP SLC26A11 BDH2 PTGFRN TTF2 MEA1 EGLN1 RHOT2 COL22A1
NADSYN1 XCL1 BAZ2A ABCC4 HSP90B1 TMEM205 RRP8 CCN4 FAIM TMCC3 CSMD2 SLC25A48 PRPF38A RBM22 VPS13C MIOX PLEKHA7 ARPC2 ESPL1 CNDP2 HCP5 ZFR2 PLRG1 SEMA5B AKR7A3
FHIP2A EIF4G1 NXF1 MAPKAPK5 RHBG PPM1H CDHR3 EPC1 PKD2 PRTG PSMD6 MTCH1 METTL22 SKA1 CPSF2 TMEM17 TMEM38A GSDMA TRPC3 CTCFL PLAAT3 RALA CCDC40 CFAP126 ADCY8
CUL9 NFATC3 SPTBN5 ATP6V0A1 PLEKHA1 MMS19 TMED3 MYOM3 ELOVL6 ABO DDX42 OSGIN1 TDRD6 ANKRD24 IPO13 GPC3 PATL1 ERO1B GSTCD MEST PPP3R1 SNRPA MAP3K15 MED4 SLC25A5
NEU4 TAF5 RCSD1 MRPL52 JPT2 CSE1L LILRA1 CHD1 ZNF746 EIF1 DPP10 FRG1 FCGR2C HSPG2 KCNT2 SLC41A2 CD70 BLTP3A APOBEC3D CC2D1B SGCZ TRAPPC1 SLC12A9 GSE1 GBP1
FMR1 WDR70 NLRP14 AP3M2 ZNF333 VANGL1 TDG FBXL5 RHOJ GATD3 IRAG1 C11orf86 TLCD3A EWSR1 MAP2K5 CISD3 SART1 SLC43A2 TBCCD1 SLC8A1 TAF8 PSMD13 ATP23 JMJD6 SEMA4C
TLE4 GSTM4 SFTPD WDR19 RBBP8 ADCK2 PSME4 SLC1A5 SPATA13 ACSM4 PTPRF EIF3I WDR5 CORO6 DBN1 TMEM184C NPM2 PRKCI NPL YBX1 DHRS9 TLN2 KIF20B MUC22 EFR3A
KCNH8 DTX3 WDR41 TUT4 ABCG1 CYP4F2 POT1 ZNF225 STPG2 ZNF708 SRCIN1 PKM RPL31 ZNF880 MOV10 PLXNB3 SLC5A10 KIF6 TRIM41 DHX34 HMCN1 PTBP1 PHF2 FAT3 RPS6KB2
AAK1 VWA8 IDO1 CCR2 EIPR1 DNM3 NSD3 CHCHD1 DPH5 ARK2N PHLDB2 NOS1AP TMEM169 HERC2 APCDD1 RUVBL2 DCSTAMP PRODH2 TTLL2 SENP1 RNF207 CD33 KANSL1 MGST3 DHX32
IGSF5 DNAJC4 GCDH MTMR11 GATB BANK1 MFN1 RAPGEF1 SP4 CTSF DDX60L PSMC5 FGGY KIAA0586 RAD21 HECTD1 XAF1 CEP85 CSNK2A2 U2AF1L4 SLC17A3 FBXW10B GRAMD1A ABCA5 ADGRD1
IDNK RFPL2 RAB25 ENPP3 DIDO1 MYH13 MXRA5 DTX3L MXD3 C11orf16 SIGLEC6 PRSS37 GAREM1 SPG21 CASP7 UBR3 ELL2 LARP1 STAC2 BATF3 ACAA1 SMURF2 IRAK3 SFRP4 GLOD4
SYNE2 CLCNKA G3BP1 ACAP3 SEMA6C YLPM1 DENND6B ARHGEF10L BTAF1 TTC3 KIAA1217 BZW1 SLCO2B1 SPPL3 ZNF563 KAT14 PLA2G4A FAM151B UTRN FCN3 PFKFB4 FLNC CPA5 ZSWIM4 PALD1
GRIPAP1 ENTR1 CD163L1 ACTR8 AIF1L NUDT15 SEC14L2 SF3A3 FAU TTC39C KRT78 DBF4B MYO3B NQO2 KIF15 PLEKHG3 TRIO MYOM2 SELENOO GMFB GPR108 VTI1A NGDN FBXW10 RBM6
PAFAH2 NBEA THSD7A LETMD1 ARHGAP18 DPM1 MRPL2 DCDC1 EYA2 SH3BP2 KRTCAP3 ATP11A CPED1 SGPL1 TDRD7 EPG5 FLNB SYTL5 ARMC2 MINDY1 HEATR1 ZNF512 FRA10AC1 EML3 ARFIP1
SZT2 AGO2 MAPK12 ACVR1 CCDC34 SKIC8 CFAP206 RWDD4 TBCE URI1 SEMA4A CCDC97 RNF25 MST1 LRRFIP2 CD109 COQ8A PCYOX1 ADTRP CEACAM4 CYB5R5 MCMBP TAF2 ANPEP MTFR1
CDH6 KLRC3 STX18 SAXO4 RPL4 CRELD2 ZFYVE16 POLR3C EP400 SMARCA2 LYRM9 SLC1A7 ASPSCR1 ZBTB20 ALDH16A1 C8orf34 NT5C3B PRIM2 ZNF212 CMPK2 PPARGC1A SAA1 RBM33 PLAUR TRAF6
DHX37 MOSPD2 EIF2B1 PRDM15 BLTP1 SCNN1B TM7SF3 ZNF284 KMO FGD1 SOAT1 PIK3C3 USP2 BCORL1 VIM BSPH1 DNAJC15 CHD2 VEZT MCM3AP DMTF1 ZBTB40 ULK3 AGA ATP5MC3
RGL4 CLEC6A GLMN CD160 SNX31 KIF2A TMTC2 KCNK13 HGFAC AK9 FGG OGFOD3 COL27A1 MAP7D1 LILRB3 SLC68A1 CLCN3 DAB2IP TIMM13 PITRM1 SLIRP EIF3L CELSR1 PRKACB NAA25
BRD7 STK24 MTFP1 PTCD3 HPGD CLEC4A TCL6 INTS10 DDB1 SLC44A1 TOR3A SLC25A6 TMPRSS9 PAMR1 CDK5RAP2 STK11IP NLE1 NEIL1 SCP2 HFM1 MCTP2 NOL6 APPL1 CNTRL SERPING1
SRRT RBMX CYP17A1 AOX1 CD68 ZRANB3 RGS10 SP140L DNAJA3 PCNX3 ANKRD27 IRGQ NELFB IL6R EVI5 VPS36 NUB1 TFEB ADGRL4 GTF2B GAS5 PDCD2L SMARCC2 C1QL3 PDE8A
CBX3 PGA5 AGBL3 TNFAIP1 TATDN3 GMPR PLA2G4F GTF2IRD2B ATG4C ASH2L CEP170 COG3 EPHB3 ANKRD30A DCAF15 GBP4 MDC1 UBR1 TATDN1 ZMYND15 EIF5A NT5DC1 ANK3 GGCT DVL2
LRGUK ZFYVE27 TOPBP1 CEMIP2 MYO9A RAB3GAP2 SNX25 USP24 C17orf75 USF2 PBXIP1 RDX ITGB5 TCTN2 TCOF1 SSC5D STX8 HELZ2 ABCB8 SH3RF2 ADGRA2 SERPINF2 CREB5 RARS2 ZCCHC7
PKN1 FDX1 ARHGEF5 THBS1 TFAP2E HSD17B13 ANKRD52 CA14 STAM SEMA7A STXBP5L ARCN1 C5 RRBP1 ANO7 ARAP1 COG8 SMS MINDY3 TTC14 SEL1L3 PCSK6 EXOC7 STRA8 NUMBL
TRMT1L TPD52L2 PACRGL FBXO25 CACNA2D3 KPNA4 KIAA1210 ADAMTSL3 PAK2 PUM3 GABPA CES1 EBPL RALYL HAUS8 BPHL ZNF416 ERO1A WDR17 POFUT2 ATPAF1 ENPP2 CEP250 RAPGEF3 ZFP14
ABCC8 DIP2B WDSUB1 SYNJ2 WDR77 UTP6 ERG CYP4F12 PANK1 AXIN1 DSG2 HELZ TPP2 WIPF3 DDX46 RBM39 CLDN11 LNX1 IDE PLA1A TTC7A LRP12 FLAD1 SLIT3 SP100
PLCD1 KIFC1 ABCB10 RCC2 ANAPC5 NOC3L NACA CPXM1 VPS28 RFNG BTNL9 PBX4 ID1 PCNX1 EMILIN2 USP35 CCDC9 DMPK AIRIM PSG5 SHOC1 CA11 NAV2 LRRC49 RBMS1
DBH AFDN YDJC PRR11 CFAP251 SFMBT2 WWC1 LAIR1 CIROZ RAB37 DOP1B MACROD2 SIPA1L1 SLC44A3 TENM1 PPARA LHPP RASSF4 FBXL6 FOXM1 UBE2H WASHC2C LCP1 PSMA5 CTBS
MIX23 MYH10 PPP4R3A IPO4 METTL24 RPL29 CD226 KLHL12 SLC67A1 KNTC1 BID PRKD3 RGPD2 LDHAL6A DGCR6 RAP1GAP2 CYP24A1 SSH2 HNF4A TOM1 AMZ2 PLXND1 POLM MGA TSPAN1
CCDC158 PLEKHG7 IRX2-DT MS4A13 NR2C1 STX6 VPS13A FAF2 RECK SLC22A2 PANK4 OBSCN FAM193A NLN STK38L LMO7 PPP6R1 PKN3 PKP3 ZNF772 MYO10 DNAJC13 TPMT SLC25A17 EVA1C
NUP42 STAG3 CCDC22 TRIM5 CAPRIN1 METTL17 PGAP6 USPL1 DYNC2H1 UBE2A TMX3 RNF123 MED26 MIDEAS ANKRD18A HPSE DCUN1D1 USP40 IPPK TMEM132A ARL8B CRYAA TMEM71 TEX264 CRYBB3
RNF187 CAPN7 TRUB2 GNL3 POLH LRSAM1 MYO1C GALNT1 PPP1R10 BICD1 CIP2A KNDC1 CLDN18 B4GALT2 GINS3 TNFAIP2 ZMIZ1 VAV2 LOXL1 KIF25
